mural of mature follicle
Mus musculus, Alliance of Genome Resources curated wild-type expression

Identifier: EMAPA:30785
Parent terms: part of germinal cell of mature follicle
Aspect: anatomical structure

Genes expressed here (1):
- Ric8a (RIC8 guanine nucleotide exchange factor A): (TS28, immunohistochemistry) PMID:26062014
